GO0071598 neuronal ribonucleoprotein granule
Mus musculus, miEAA, miRWalk GO mature

microRNAs (2):
- mmu-miR-425-5p
- mmu-miR-30a-3p
